# positive regulation of developmental growth (GO:0048639)

Organism: Danio rerio
Source: FishEnrichr library GO Biological Process 2018
Set type: genes annotated to a Gene Ontology biological process

Genes (12):
ghrh, tncb, nsmfb, cntn2, shtn1, slit1a, cdkl5, ppib, spast, ngfa, ngfb, l1camb
